# Fibroblast, Heart muscle

Organism: Mus musculus
Source: CellMarker 2.0
Tissue: Heart muscle
Condition: normal

Marker genes (8):
- Acta2 (actin alpha 2, smooth muscle, aorta): experiment (PMID 33296652)
- Cilp (cartilage intermediate layer protein, nucleotide pyrophosphohydrolase): experiment (PMID 34531373)
- Col1a1 (collagen, type I, alpha 1): experiment (PMID 31216470, 33296652)
- Comp (cartilage oligomeric matrix protein): experiment (PMID 34531373)
- Ltbp2 (latent transforming growth factor beta binding protein 2): experiment (PMID 34531373)
- Pdgfra (platelet derived growth factor receptor, alpha polypeptide): experiment (PMID 33296652)
- Postn (periostin, osteoblast specific factor): experiment (PMID 33296652)
- Tagln (transgelin): experiment (PMID 33296652)

Cell Ontology: CL:0000057
Papers: Rational Reprogramming of Cellular States by Combinatorial Perturbation. Cell reports 2019 (PMID 31216470) | Cell-Type-Specific Gene Regulatory Networks Underlying Murine Neonatal Heart Regeneration at Single-Cell Resolution. Cell reports 2020 (PMID 33296652) | Pyroptosis inhibition improves the symptom of acute myocardial infarction. Cell death & disease 2021 (PMID 34531373)
